Organism: Mus musculus
Source: Gene Ontology annotations
Aspect: biological process
Evidence codes: IBA biological aspect of ancestor

Genes annotated directly (2):
- Prkra (protein kinase, interferon inducible double stranded RNA dependent activator): involved in, IBA
- Tarbp2 (TARBP2, RISC loading complex RNA binding subunit): involved in, IBA

Further genes annotated to more specific terms (16):
Mir361 Zmpste24 Ripk1 Bcdin3d Mecp2 Tgfb1 Dgcr8 Lin28a Il6 Trub1 Zc3h10 Stat3 Trp53 Bmp4 Hnf1a Lin28b

GO term: regulation of regulatory ncRNA processing
Any process that modulates the frequency, rate or extent of regulatory non-coding RNA processing.
Identifier: GO:0070920
Synonyms: regulation of gene silencing by RNA, production of guide RNA; regulation of gene silencing by RNA, production of small RNA
Parent terms: is a regulation of gene silencing by regulatory ncRNA; is a regulation of primary metabolic process
Regulates: regulates regulatory ncRNA processing
Child terms with annotated genes: regulation of siRNA processing (1); regulation of miRNA processing (17)
